cysteine-type deNEDDylase activity
Sus scrofa, Gene Ontology annotations

An thiol-dependent isopeptidase activity that cleaves NEDD8 from a target protein to which it is conjugated.

Identifier: GO:0140757
Parent terms: is a cysteine-type peptidase activity; is a deNEDDylase activity
Aspect: molecular function
Evidence codes: ISS sequence or structural similarity

Genes annotated directly (1):
- UCHL3 (ubiquitin C-terminal hydrolase L3): enables, ISS
